Organism: Gallus gallus
Source: Gene Ontology annotations
Aspect: biological process
Evidence codes: IEA electronic annotation

Genes annotated directly (1):
- POU3F3 (POU class 3 homeobox 3): involved in, IEA

GO term: metanephric DCT cell differentiation
The process in which relatively unspecialized cells acquire specialized structural and/or functional features that characterize the distal convoluted tubule cells of the metanephros as it progresses from its formation to the mature state.
Identifier: GO:0072240
Synonyms: metanephric distal convoluted tubule cell differentiation
Parent terms: is a DCT cell differentiation; part of metanephric distal convoluted tubule development
